RBM39
Homo sapiens, Harmonizome dataset Pathway Commons Protein-Protein Interactions

RNA binding motif protein 39. This gene encodes a member of the U2AF65 family of proteins. The encoded protein is found in the nucleus, where it co-localizes with core spliceosomal proteins. It has been shown to play a role in both steroid hormone receptor-mediated transcription and alternative splicing, and it is also a transcriptional coregulator of the viral oncoprotein v-Rel. Multiple transcript variants have been observed for this gene. A related pseudogene has been identified on chromosome X. [provided by RefSeq, Aug 2011] (NCBI Entrez Gene Database, 9584)

Link: http://www.ncbi.nlm.nih.gov/gene/9584
Set type: interacting protein
Association: protein-protein associations from low-throughput or high-throughput protein-protein interaction data
Measurement: association by data aggregation

Genes (2340):
A1CF AAK1 AAMP ABCA1 ABCA9 ABCB1 ABCE1 ABCF1 ABCF3 ABL1 ABLIM3 ABRA ABT1 ACACA ACACB ACADM ACAT1 ACIN1 ACLY ACOT9 ACOX1 ACSL5 ACTA1 ACTA2 ACTB
ACTBL2 ACTC1 ACTG1 ACTL6A ACTN1 ACTR1A ACTR1B ACTR2 ACTR3 ADAMTS20 ADD1 ADD3 ADNP AFF4 AFG2A AFG2B AFG3L2 AGBL1 AGK AGL AGO1 AGO2 AGPAT1 AHCTF1 AHCY
AHNAK AHNAK2 AHSA1 AICDA AIFM1 AIFM2 AIMP1 AIMP2 AJAP1 AKAP1 AKAP8 ALB ALDH1B1 ALDH2 ALDH3A2 ALDH8A1 ALDH9A1 ALDOC ALG3 ALKBH2 ALKBH5 ALKBH7 ALMS1 ALPK3 ALYREF
AMPD1 ANAPC1 ANAPC10 ANAPC2 ANAPC5 ANAPC7 ANK2 ANKFY1 ANKRD30B ANLN ANXA1 ANXA11 ANXA2 ANXA4 ANXA7 AP1B1 AP1G2 AP2A1 AP2B1 AP2M1 AP3B1 AP4B1 APBB1IP APEX1 API5
APOBEC3B APOBEC3C APP APTX AQR ARAP1 ARCN1 ARF1 ARF4 ARF5 ARFGAP1 ARFGEF2 ARFIP1 ARG1 ARGLU1 ARHGEF1 ARHGEF2 ARHGEF6 ARHGEF7 ARID1A ARID3A ARID3B ARID4B ARID5B ARL1
ARL8B ARMC10 ARRB1 ARSB ASCC2 ASCC3 ASF1A ASF1B ASH2L ASPH ATAD3A ATF2 ATG16L1 ATG3 ATG4B ATG7 ATIC ATM ATP12A ATP1A2 ATP2A2 ATP5F1A ATP5F1B ATP5F1C ATP5F1D
ATP5MF ATP5MG ATP5PB ATP5PD ATP5PO ATP6V1D ATP6V1G2 ATP9A ATR ATRX ATXN2L AUH AURKA AURKB AZGP1 BABAM1 BACH1 BAG2 BAG4 BAHCC1 BANF1 BARD1 BAZ1A BCAS2 BCKDHA
BCL2L2-PABPN1 BCL7C BCLAF1 BET1 BICRA BID BLM BMS1 BPIFC BPTF BRD10 BRD2 BRD4 BRD7 BRD8 BRI3BP BRIX1 BRWD1 BTAF1 BUB1 BUB1B BUB3 BUD13 BUD23 BUD31
BYSL BZW1 BZW2 C18orf32 C19orf53 C1orf35 C1QBP C4A C8orf33 CACNA1G CAD CALCOCO2 CALD1 CALML5 CALR CAMK2G CAMSAP3 CAND1 CANX CAPG CAPRIN1 CAPZA1 CAPZB CARD10 CARM1
CASC3 CAT CAVIN1 CAVIN3 CBFB CBR3 CBS CCAR1 CCDC124 CCDC137 CCDC59 CCDC86 CCDC88C CCDC9 CCDC97 CCM2L CCNB1 CCNC CCNT1 CCT2 CCT3 CCT4 CCT5 CCT6A CCT7
CCT8 CDC16 CDC20 CDC23 CDC26 CDC27 CDC40 CDC42 CDC42EP1 CDC5L CDC73 CDK1 CDK12 CDK19 CDK2 CDK2AP1 CDK3 CDK4 CDK5RAP2 CDK5RAP3 CDK8 CDK9 CDKN2AIP CDSN CDV3
CELF1 CELF2 CENPV CEP170 CEP55 CFAP410 CFAP91 CFL1 CGGBP1 CHAF1A CHAF1B CHCHD1 CHD1L CHD3 CHD4 CHD7 CHD8 CHD9 CHEK1 CHERP CHLSN CHTF18 CHTOP CILK1 CIRBP
CKAP4 CKAP5 CKB CLASP1 CLASRP CLEC11A CLEC4M CLIC1 CLINT1 CLK2 CLP1 CLPB CLSTN1 CLTC CLTCL1 CMAS CMSS1 CMYA5 CNBP CNN3 CNOT1 CNOT10 CNOT11 CNOT12 CNOT3
CNOT4 CNP CNTN5 COA5 COA6 COBLL1 COL17A1 COL1A1 COLGALT1 COPA COPB1 COPB2 COPE COPG1 COPG2 COPS3 COPS5 COPS6 COQ8A CORO1C COX5B COX6C COXFA4 CPAP CPNE3
CPSF1 CPSF2 CPSF3 CPSF4 CPSF6 CPSF7 CPT1A CRCP CRKL CRNKL1 CROCC CRTAP CRYBG1 CSDE1 CSE1L CSF1 CSK CSMD2 CSNK1A1 CSNK2B CSTA CSTB CSTF1 CSTF2 CSTF3
CTBP1 CTCF CTNNA1 CTNNB1 CTNNBL1 CTNND1 CTPS1 CTR9 CTSA CTSD CTTN CUL1 CUL2 CUL3 CUL9 CWC15 CWC22 CWF19L1 CWF19L2 CYBA CYFIP1 CYFIP2 CYP2C8 CYP2U1 CYP4Z2P
DACT1 DAP3 DARS1 DARS2 DAZAP1 DBN1 DBR1 DCD DCTN1 DCTN2 DCXR DDB1 DDB2 DDOST DDRGK1 DDX1 DDX17 DDX18 DDX19A DDX19B DDX20 DDX21 DDX23 DDX24 DDX27
DDX28 DDX31 DDX39A DDX39B DDX3X DDX3Y DDX41 DDX42 DDX46 DDX47 DDX5 DDX50 DDX51 DDX52 DDX54 DDX55 DDX56 DDX6 DECR1 DECR2 DEK DENND3 DENND6B DEPDC7 DES
DGAT2L7P DGCR8 DHCR24 DHRS2 DHX15 DHX16 DHX30 DHX36 DHX38 DHX57 DHX58 DHX8 DHX9 DIAPH1 DIAPH3 DICER1 DIDO1 DIMT1 DIP2B DIRAS2 DIS3 DIS3L2 DKC1 DLAT DLD
DLST DMAP1 DNAAF4 DNAH1 DNAH2 DNAH8 DNAJA1 DNAJA2 DNAJB1 DNAJB11 DNAJB12 DNAJC10 DNAJC13 DNAJC8 DNAJC9 DNALI1 DNM1L DNM2 DOCK1 DOCK2 DOCK5 DOCK8 DOK1 DOK7 DPF2
DPM1 DPM3 DPY30 DR1 DRAP1 DRG1 DROSHA DSC2 DSG1 DSG4 DSP DTX3L DTYMK DUS3L DUSP15 DUT DYNC1H1 DYNC1LI1 DYNC1LI2 DYNLL2 DYNLRB1 DYRK1B EBNA1BP2 ECH1 ECT2
EDC4 EED EEF1A1 EEF1A2 EEF1B2 EEF1D EEF1E1 EEF1G EEF2 EEFSEC EFTUD2 EHD1 EHD4 EHHADH EHMT1 EIF2AK2 EIF2B4 EIF2D EIF2S1 EIF2S2 EIF2S3 EIF3A EIF3B EIF3C EIF3D
EIF3E EIF3F EIF3G EIF3H EIF3I EIF3K EIF3L EIF3M EIF4A1 EIF4A2 EIF4A3 EIF4B EIF4E EIF4G1 EIF4G2 EIF4G3 EIF4H EIF5A EIF5A2 EIF5B EIF6 ELAVL1 ELF1 ELF2 ELFN1
ELL2 ELP1 EMD EMG1 EML4 ENAH ENO1 ENO2 EP400 EPB41 EPB41L1 EPB41L2 EPB41L3 EPB41L5 EPC1 EPDR1 EPPK1 EPRS1 EPS8L2 ERAL1 ERBIN ERCC1 ERCC6L ERH ERI1
ERP44 ESF1 ESR1 ESR2 ESRP2 ESS2 ESYT1 ESYT2 ETF1 ETV3 ETV6 EWSR1 EXOC1 EXOC2 EXOC3 EXOC4 EXOC5 EXOC7 EXOSC1 EXOSC10 EXOSC2 EXOSC3 EXOSC4 EXOSC5 EXOSC6
EXOSC7 EXOSC9 EZH2 EZR F7 FAAH FAF1 FAF2 FAHD1 FAM117B FAM120A FAM234A FAM91A1 FANCD2 FANCI FANCM FAR1 FARP1 FARSA FARSB FASN FASTKD1 FASTKD2 FAU FBL
FECH FEN1 FERMT1 FERMT3 FGFBP1 FHOD1 FIP1L1 FIS1 FLCN FLG FLG2 FLNA FLNB FLNC FLOT2 FLYWCH1 FMR1 FN1 FNIP1 FOLH1 FOSL2 FOXC2 FOXK1 FOXK2 FRMD6
FRMPD4 FTO FTSJ3 FUBP1 FUBP3 FUS FXR1 FYCO1 FYTTD1 FZD10 FZR1 G3BP1 G3BP2 GABARAP GABARAPL1 GABARAPL2 GABRR1 GAPDH GAR1 GARS1 GART GATAD2A GATAD2B GCN1 GEMIN4
GEMIN5 GEMIN6 GFAP GFPT1 GGH GIPC1 GLA GLO1 GLUD1 GLYR1 GM2A GMPPA GMPS GNA14 GNAS GNB1 GNB2 GNB3 GNB4 GNL2 GNL3 GNL3L GOLGA2 GOLGB1 GPATCH1
GPATCH11 GPATCH4 GPC4 GPC6 GPI GPKOW GPR158 GPS2 GRB7 GRSF1 GRWD1 GSDME GSK3B GSN GSPT1 GSTP1 GTF2B GTF2E1 GTF2E2 GTF2I GTF3C1 GTF3C2 GTF3C3 GTF3C4 GTF3C5
GTPBP1 GTPBP10 GTPBP4 GTSE1 GUCY2F GUF1 GULP1 GVINP1 GYG1 GYS1 H1-0 H1-1 H1-10 H1-2 H1-3 H1-4 H1-5 H2AC1 H2AC13 H2AC19 H2AC4 H2AC7 H2AX H2AZ1 H2AZ2
H2BC1 H2BC12 H2BC13 H2BC14 H2BC21 H2BC3 H2BC7 H3-3A H3-4 H3C2 H4C6 HACD3 HADHA HADHB HARS1 HARS2 HAT1 HAUS7 HBS1L HCFC1 HCFC2 HDAC1 HDAC2 HDAC5 HDAC6
HDGF HDLBP HELLS HERC2 HEXIM1 HEXIM2 HEY1 HIC2 HIKESHI HIP1R HIRA HK1 HKDC1 HLA-B HLTF HMGA1 HMGA2 HMGB1 HMGB2 HMGB3 HMMR HNF1A HNF4A HNRNPA0 HNRNPA1
HNRNPA1L2 HNRNPA2B1 HNRNPA3 HNRNPAB HNRNPC HNRNPCL1 HNRNPD HNRNPDL HNRNPF HNRNPH1 HNRNPH2 HNRNPH3 HNRNPK HNRNPL HNRNPLL HNRNPM HNRNPR HNRNPU HNRNPUL1 HNRNPUL2 HOXA10 HOXA9 HOXB5 HOXB9 HOXC8
HOXC9 HP1BP3 HPRT1 HPSE HS2ST1 HSCB HSD17B10 HSD17B4 HSD17B8 HSDL2 HSP90AA1 HSP90AA2P HSP90AB1 HSP90AB2P HSP90B1 HSPA12A HSPA1B HSPA1L HSPA4 HSPA4L HSPA5 HSPA6 HSPA7 HSPA8 HSPA9
HSPB1 HSPD1 HSPE1 HSPH1 HTATSF1 HUWE1 HYOU1 IARS1 IER3IP1 IFI16 IGF2BP1 IGF2BP2 IGF2BP3 IGHA1 IGHG2 IGHM IGKC IGKV1-5 IK IL16 IL1B ILF2 ILF3 ILK IMMT
IMP3 IMPDH2 INPP5D INSM1 INTS1 INTS10 INTS12 INTS13 INTS14 INTS15 INTS3 INTS6 INTS8 IPO4 IPO5 IPO7 IPO9 IQGAP1 IQGAP3 IQSEC1 IRAG1 IRAK2 IRF2BP2 IRF2BPL IRGQ
ISG20L2 ITGAL ITPK1 JCAD JUN JUP KALRN KANK2 KANSL1 KANSL3 KARS1 KBTBD3 KBTBD6 KCNAB1 KCNAB2 KCNG3 KCNH2 KCTD12 KDM1A KEAP1 KHDRBS1 KHDRBS2 KHSRP KIAA0319 KIF11
KIF12 KIF20B KIF21A KIF27 KIF2A KIF2C KIF4A KIFBP KIFC1 KLF10 KLF16 KLHL12 KMT2A KMT2D KNL1 KPNA1 KPNA2 KPNB1 KRR1 KRT1 KRT10 KRT13 KRT14 KRT16 KRT17
KRT2 KRT24 KRT3 KRT31 KRT33B KRT35 KRT4 KRT5 KRT6A KRT6B KRT6C KRT71 KRT75 KRT76 KRT77 KRT78 KRT80 KRT82 KRT85 KRT9 KTI12 KYAT3 LACTB LAD1 LAMA5
LAMTOR1 LANCL1 LARP1 LARP1B LARP4 LARP4B LARP7 LARS1 LAS1L LBR LBX2 LCN12 LDHA LDHAL6A LDHB LDLRAP1 LENG1 LENG9 LETM2 LGALS1 LGALS3BP LGALS7B LGMN LIG3 LIMA1
LIMS1 LIN28B LIN7A LIN7C LLGL1 LLGL2 LLPH LMNA LMNB1 LMNB2 LMO7 LONP1 LOX LRP1B LRPPRC LRRC1 LRRC15 LRRC40 LRRC47 LRRC59 LRRK2 LRWD1 LSG1 LSM1 LSM12
LSM14A LSM14B LSM2 LSM3 LSM4 LSM6 LSM7 LSR LUC7L LUC7L2 LUC7L3 LUZP1 LUZP2 LYAR LYN LYZ LZTS2 MACF1 MAD1L1 MAGEB10 MAGED2 MAGEE2 MAGI1 MAGOH MAGOHB
MAGT1 MAP1A MAP1B MAP1LC3B MAP1S MAP2K2 MAP2K3 MAP2K4 MAP2K7 MAP3K1 MAP3K5 MAP3K7 MAP4 MAP4K4 MAP7 MAP7D1 MAP7D2 MAPKAPK2 MARCKS MARCKSL1 MARK2 MARK3 MARS1 MARVELD2 MAST4
MATN4 MATR3 MAX MAZ MBD3 MCCC2 MCF2L2 MCM2 MCM3 MCM4 MCM5 MCM6 MCM7 MCTP2 MDC1 MDH2 MDM2 MDN1 ME2 MED1 MED10 MED11 MED12 MED12L MED13
MED13L MED14 MED15 MED16 MED17 MED18 MED19 MED20 MED21 MED22 MED23 MED24 MED25 MED26 MED27 MED28 MED29 MED30 MED31 MED4 MED6 MED7 MED8 MED9 MELK
METTL1 METTL13 METTL16 METTL17 MFHAS1 MGME1 MGMT MIB1 MICU1 MICU2 MIDEAS MIF MIOS MKI67 MLH1 MLKL MME MMP2 MMS19 MOGS MORF4L1 MORF4L2 MOV10 MPG MPHOSPH10
MPO MPP2 MRE11 MRGBP MRM1 MRPL11 MRPL12 MRPL14 MRPL15 MRPL16 MRPL18 MRPL22 MRPL40 MRPL41 MRPL44 MRPL48 MRPL9 MRPS11 MRPS12 MRPS14 MRPS15 MRPS16 MRPS17 MRPS18B MRPS18C
MRPS2 MRPS23 MRPS25 MRPS26 MRPS27 MRPS28 MRPS31 MRPS34 MRPS35 MRPS7 MRPS9 MRTFA MRTO4 MSANTD4 MSH2 MSH3 MSH5 MSH6 MSI2 MSX1 MTA2 MTA3 MTDH MTFMT MTHFD1
MTHFD1L MTHFD2 MTPN MTREX MTRF1 MUC3A MUC5AC MVP MYBBP1A MYC MYH10 MYH14 MYH9 MYL1 MYL12A MYL6 MYL6B MYO15B MYO18A MYO1B MYO1C MYO1D MYO6 MZT2B NAA38
NACA NACC1 NAIP NAP1L1 NAP1L4 NARS1 NARS2 NAT1 NAT10 NAV3 NBN NBR1 NCAPD2 NCAPD3 NCAPG NCAPH NCBP1 NCCRP1 NCLN NCOA6 NCOA7 NCOR1 NCOR2 NDC80 NDUFA10
NDUFA9 NDUFB4 NEDD4 NEFM NEK9 NELFA NELFB NELFCD NELFE NF1 NFAT5 NFATC2IP NFIC NFIL3 NFKB1 NFKB2 NHERF1 NIBAN2 NIF3L1 NIP7 NIPBL NIPSNAP1 NIPSNAP2 NKAP NKRF
NME1 NME2 NMT1 NNT NOA1 NOB1 NOC2L NOC3L NOC4L NOL8 NOLC1 NOM1 NOMO2 NONO NOP10 NOP14 NOP16 NOP2 NOP53 NOP56 NOP58 NOP9 NPC1L1 NPLOC4 NPM1
NPR1 NPTX2 NR2C1 NR2C2 NR2F2 NR2F6 NRDC NRG1 NSF NSMAF NSRP1 NSUN2 NSUN4 NSUN5 NTPCR NUCKS1 NUCLEOLIN NUDC NUDT1 NUDT16 NUDT16L1 NUDT21 NUF2 NUFIP2 NUMA1
NUP107 NUP133 NUP153 NUP155 NUP160 NUP210 NUP214 NUP37 NUP50 NUP88 NUP93 NUP98 NUSAP1 NXF1 OBSCN OLA1 OPA1 OPHN1 ORC2 ORC3 OTUD4 OXSR1 P3H1 P4HB PABPC1
PABPC4 PABPN1 PACS1 PADI2 PAICS PAIP2 PAK1 PAK4 PALD1 PARP1 PARP2 PARP4 PARVA PARVB PATL1 PATZ1 PAXIP1 PBRM1 PBXIP1 PCBD1 PCBP1 PCBP2 PCBP3 PCF11 PCMT1
PCNA PCNT PDCD11 PDCD6 PDCD6IP PDCD7 PDF PDHA2 PDHB PDIA3 PDIA5 PDIA6 PDLIM4 PDLIM7 PDS5B PDXK PEBP1 PECR PEF1 PEG10 PEG3 PELO PELP1 PES1 PFDN2
PFKM PFKP PFN1 PFN2 PGAM2 PGAM5 PGD PGK1 PGM3 PGR PHB1 PHB2 PHF20 PHF3 PHF5A PHF6 PHGDH PICALM PIK3R4 PIP PIP4K2A PITX2 PKM PKN2 PKP1
PKP2 PKP3 PLA2G4A PLCD3 PLEC PLEKHH1 PLK1 PLOD1 PLOD2 PLOD3 PLRG1 PLS3 PML PNKP PNN PNO1 PNPLA6 POF1B POFUT2 POGZ POLB POLD1 POLD2 POLD3 POLDIP3
POLE POLG POLG2 POLR1A POLR1C POLR1D POLR1G POLR2A POLR2B POLR2C POLR2D POLR2E POLR2F POLR2G POLR2H POLR2I POLR2J POLR2K POLR2L POLR3A POLR3B POLR3C POLR3D POLR3E POLR3F
POLR3H POLRMT POP1 POP4 POP5 POTEH POU2F1 PPA1 PPA2 PPAN PPFIA1 PPHLN1 PPIA PPIE PPIG PPIL1 PPIL4 PPIP5K2 PPM1D PPP1CA PPP1CC PPP1R10 PPP1R12A PPP2CA PPP2R1A
PPP2R1B PPP2R2B PPP2R3B PPP3CB PRC1 PRCC PRDX1 PRDX2 PRDX3 PRDX4 PRDX6 PREX2 PRG4 PRH2 PRKAA1 PRKAG1 PRKAR1B PRKCD PRKCI PRKCZ PRKDC PRKRA PRMT1 PRMT5 PRP4K
PRPF19 PRPF3 PRPF31 PRPF38A PRPF38B PRPF39 PRPF4 PRPF40A PRPF6 PRPF8 PRPH PRR11 PRRC2A PRRC2C PSIP1 PSMA3 PSMA6 PSMB1 PSMB2 PSMB5 PSMC1 PSMC2 PSMC3 PSMC4 PSMC5
PSMC6 PSMD1 PSMD11 PSMD12 PSMD13 PSMD2 PSMD3 PSMD5 PSMD6 PSME3 PSPC1 PSTPIP2 PTBP1 PTBP2 PTBP3 PTCD1 PTCD3 PTGS2 PTRH2 PUF60 PUM1 PUM2 PUM3 PURA PUS1
PUS7 PUS7L PWP1 PWP2 PYCR1 PYCR3 PYGB PYGL PYM1 QARS QKI QPCT QPCTL RAB10 RAB11FIP5 RAB15 RAB1A RAB23 RAB33B RAB39A RAB3GAP2 RAB7A RAB8B RABAC1 RAC3
RACGAP1 RACK1 RAD18 RAD21 RAD50 RAE1 RAG1 RALGAPA1 RALY RAMAC RAN RANBP2 RANBP6 RANGAP1 RAP2B RARS1 RARS2 RASAL3 RASSF5 RAVER1 RBBP4 RBBP5 RBBP6 RBBP7 RBFA
RBFOX2 RBM10 RBM12 RBM14 RBM15 RBM17 RBM19 RBM22 RBM23 RBM25 RBM26 RBM27 RBM28 RBM3 RBM34 RBM4 RBM42 RBM45 RBM4B RBM7 RBM8A RBMX RBMXL2 RCBTB1 RCC1
RCC2 RCN2 RCOR1 RDX RECQL RECQL5 REPIN1 RER1 RFC1 RFC2 RFC3 RFC4 RFC5 RFX1 RFX5 RFX7 RGS7 RIF1 RIMS2 RING1 RIOK1 RNASEH1 RNF113A RNF130 RNF17
RNF2 RNF32-DT RNMT RNPC3 RNPS1 RO60 ROCK2 RPA1 RPA2 RPA3 RPAP2 RPF2 RPL10 RPL10A RPL10L RPL11 RPL12 RPL13 RPL13A RPL14 RPL15 RPL17 RPL18 RPL18A RPL19
RPL21 RPL22 RPL23 RPL23A RPL24 RPL26 RPL26L1 RPL27 RPL27A RPL28 RPL29 RPL3 RPL30 RPL31 RPL32 RPL34 RPL35 RPL35A RPL36 RPL36A RPL36AL RPL37 RPL37A RPL38 RPL4
RPL5 RPL6 RPL7 RPL7A RPL7L1 RPL8 RPLP0 RPLP1 RPLP2 RPN1 RPN2 RPP30 RPP38 RPRD1A RPRD2 RPS10 RPS11 RPS12 RPS13 RPS14 RPS15 RPS15A RPS16 RPS17 RPS18
RPS19 RPS19BP1 RPS2 RPS20 RPS21 RPS23 RPS24 RPS25 RPS26 RPS27 RPS27L RPS28 RPS29 RPS3 RPS3A RPS4X RPS4Y1 RPS4Y2 RPS5 RPS6 RPS6KA4 RPS6KB2 RPS7 RPS8 RPS9
RPSA RPTN RPUSD2 RRM1 RRP1 RRP12 RRP15 RRP1B RRP7A RRS1 RSL1D1 RSRC2 RTCA RTCB RTRAF RUNX1 RUNX2 RUVBL1 RUVBL2 RXRB S100A10 S100A11 S100A16 S100A7 S100A8
S100A9 SACK1D SACK1F SACS SAFB SAFB2 SAMD9L SAMHD1 SAP18 SAP30BP SART1 SATB1 SBNO2 SCAF1 SCAF11 SCAF4 SCAF8 SCRIB SCYL2 SDAD1 SDF4 SDHA SDHB SEC11C SEC16A
SEC23A SEC23B SEC24A SEC24B SEC24C SEC31B SEC61B SEH1L SENP3 SEPTIN2 SEPTIN7 SEPTIN9 SERBP1 SERPINB13 SERPINB2 SERPINB3 SERPINB4 SERPINE1 SERPINH1 SET SETD2 SETX SF1 SF3A1 SF3A2
SF3A3 SF3B1 SF3B2 SF3B3 SF3B4 SF3B5 SFI1 SFN SFPQ SFXN1 SGO2 SGPL1 SH3RF1 SHANK2 SHC1 SHE SHMT1 SHMT2 SHOC2 SHROOM3 SIN3A SIPA1L1 SIPA1L3 SIRT7 SKA3
SKIC8 SLC16A1 SLC1A3 SLC25A1 SLC25A10 SLC25A11 SLC25A13 SLC25A22 SLC25A3 SLC25A4 SLC25A5 SLC25A6 SLC27A2 SLC3A2 SLFN5 SLIRP SLK SLTM SLX9 SMAP1 SMARCA2 SMARCA4 SMARCA5 SMARCAD1 SMARCAL1
SMARCB1 SMARCC1 SMARCC2 SMARCD1 SMARCE1 SMC1A SMC2 SMC3 SMC4 SMC6 SMCHD1 SMN2 SMTN SMU1 SMURF2 SMYD4 SNAP29 SNAPC4 SND1 SNRNP200 SNRNP27 SNRNP35 SNRNP40 SNRNP70 SNRPA
SNRPA1 SNRPB SNRPB2 SNRPC SNRPD1 SNRPD2 SNRPD3 SNRPE SNRPF SNRPG SNRPN SNTB2 SNU13 SNUPN SNW1 SNX12 SNX19 SNX2 SNX3 SON SOX15 SOX9 SPATA31H1 SPATS2L SPEN
SPRTN SPTAN1 SPTBN1 SPTLC1 SQOR SQSTM1 SREK1 SRI SRP14 SRP19 SRP54 SRP68 SRP72 SRP9 SRPK1 SRPK2 SRPK3 SRPRA SRPRB SRRM1 SRRM2 SRRT SRSF1 SRSF10 SRSF11
SRSF12 SRSF2 SRSF3 SRSF4 SRSF5 SRSF6 SRSF7 SRSF8 SRSF9 SSB SSBP1 SSR1 SSR4 SSRP1 SSUH2 ST6GAL2 ST6GALNAC6 STAB1 STAG1 STAG2 STAT3 STAU1 STBD1 STIP1 STK24
STK3 STK4 STRAP STRBP STT3B SUB1 SUCLG1 SUCLG2 SUGT1 SUMO1 SUMO2 SUMO3 SUPT16H SUPT4H1 SUPT5H SUPV3L1 SUZ12 SYMPK SYNCRIP SYNE1 TADA2A TAF1 TAF12 TAF15 TAF2
TAF5L TAF9 TAGLN2 TANC2 TAOK1 TARDBP TARS2 TBC1D15 TBC1D2B TBL1XR1 TBL2 TCF3 TCOF1 TCP1 TDG TDRD5 TECR TEFM TENM2 TENM3 TERF2 TEX10 TEX2 TF TFAM
TFB2M TFCP2 TFG TFPI TFRC TGM1 TGM3 THAP1 THAP11 THBS1 THEM6 THOC1 THOC2 THOC6 THRAP3 THUMPD1 TIA1 TIAL1 TIMM44 TIMM50 TJP1 TJP2 TLN1 TLN2 TM9SF1
TMC1 TMED10 TMEM109 TMEM131L TMEM160 TMEM214 TMLHE TMOD3 TMPO TMPRSS11A TMT1A TNFAIP2 TNFRSF18 TNPO1 TNPO2 TNPO3 TNR TNRC6B TNRC6C TNS2 TOE1 TOP1 TOP2A TOP2B TOPBP1
TOR1AIP1 TOX4 TP53 TPH1 TPI1 TPM3 TPP1 TPR TPX2 TRA2A TRA2B TRABD2A TRAK1 TRAP1 TRIM21 TRIM25 TRIM28 TRIM29 TRIM33 TRIM45 TRIM56 TRIP11 TRIP12 TRIP13 TRMT112
TRMT1L TRMT2A TRMT6 TRMT61A TRMT61B TRPM1 TRRAP TRUB1 TSG101 TSLIG2 TSLIG3A TSLIG3B TSLIG3C TSN TSR1 TSR2 TTBK2 TTC14 TTC33 TTC7A TTK TTN TUBA1A TUBA1B TUBA1C
TUBA3E TUBA4A TUBB TUBB1 TUBB2A TUBB3 TUBB4B TUBB6 TUBB8 TUBG1 TUBGCP2 TUBGCP3 TUBGCP4 TUFM TUT4 TWF1 TXN U2AF1 U2AF2 U2SURP UBA1 UBA5 UBA52 UBAC2 UBAP2L
UBB UBC UBE2M UBE2N UBE2Q1 UBE2S UBE3C UBL4A UBN1 UBR5 UBTF UCHL5 UFL1 UHRF1 UMPS UNC45A UNC80 UPF1 UPF2 UQCRFS1 USO1 USP10 USP24 USP36 USP39
USP48 USP7 UTP14A UTP18 UTP23 UTP3 UTRN VARS2 VASP VAT1 VDAC2 VIM VPS13D VPS33A VPS33B VPS36 VPS4A VPS51 VRK1 VSIG8 VTN WAPL WASF1 WASF2 WBP2
WDFY3 WDR11 WDR18 WDR33 WDR36 WDR41 WDR43 WDR45B WDR48 WDR5 WDR6 WDR62 WDR77 WIPF1 WIZ WRNIP1 WWOX XAB2 XKRX XPA XPNPEP3 XPO1 XPO5 XPO6 XRCC1
XRCC5 XRCC6 XRN2 XYLT1 YAE1 YAF2 YARS2 YBX1 YBX3 YEATS4 YIPF1 YKT6 YLPM1 YME1L1 YTHDC1 YTHDC2 YTHDF1 YTHDF2 YTHDF3 YWHAB YWHAE YWHAQ YWHAZ YY1 ZBTB18
ZBTB40 ZBTB7C ZBTB9 ZC2HC1A ZC3H11A ZC3H13 ZC3H14 ZC3H15 ZC3H18 ZC3H4 ZC3H7B ZC3HAV1 ZC3HAV1L ZC3HC1 ZCCHC10 ZCCHC3 ZCCHC8 ZFHX3 ZFP91 ZFR ZMAT5 ZMPSTE24 ZNF106 ZNF185 ZNF207
ZNF281 ZNF30 ZNF326 ZNF354B ZNF510 ZNF512B ZNF541 ZNF586 ZNF638 ZNF703 ZNF740 ZNF768 ZNF787 ZRANB2 ZZEF1
